Organism: Mus musculus
Source: miEAA, NPInter mature

microRNAs (1):
- mmu-miR-6240

microRNA set: Pyroxd1
